# negative regulation of bone resorption

Organism: Homo sapiens
Source: Gene Ontology annotations
Aspect: biological process
Evidence codes: IBA biological aspect of ancestor; IDA direct assay; IEA electronic annotation; IMP mutant phenotype; ISS sequence or structural similarity; NAS non-traceable author statement

Any process that stops, prevents, or reduces the frequency, rate or extent of bone resorption.

Genes annotated directly (15):
- IL6 (interleukin 6): involved in, ISS
- TNFAIP3 (TNF alpha induced protein 3): involved in, NAS PMID:21127049
- GPR137 (G protein-coupled receptor 137): involved in, IBA
- P2RX7 (purinergic receptor P2X 7): involved in, ISS
- DUSP18 (dual specificity phosphatase 18): involved in, ISS; IEA
- TMEM119 (transmembrane protein 119): involved in, ISS; IEA
- CARTPT (CART prepropeptide): involved in, IMP PMID:16614075; IBA; IEA
- CSK (C-terminal Src kinase): involved in, IEA
- CD38 (CD38 molecule): involved in, IEA
- KISS1 (KiSS-1 metastasis suppressor): involved in, ISS
- CALCA (calcitonin related polypeptide alpha): involved in, IDA PMID:17241109; IDA PMID:10822112
- UBASH3B (ubiquitin associated and SH3 domain containing B): involved in, IBA
- KISS1R (KISS1 receptor): involved in, ISS; IEA
- GPR137B (G protein-coupled receptor 137B): involved in, ISS; IBA
- INPP5D (inositol polyphosphate-5-phosphatase D): involved in, IBA

Identifier: GO:0045779
Synonyms: down regulation of bone resorption; down-regulation of bone resorption; downregulation of bone resorption
Parent terms: is a regulation of bone resorption; is a negative regulation of bone remodeling
Regulates: negatively regulates bone resorption
